microRNA set: GO0000049 trna binding
Species: Mus musculus
Database: miEAA, miRWalk GO mature

microRNAs (5):
mmu-miR-124-3p, mmu-miR-297a-5p, mmu-miR-30e-5p, mmu-miR-340-5p, mmu-miR-758-3p
